acetyltransferase activity
Mus musculus, miEAA, miRPathDB GO Molecular function mature

microRNAs (9):
- mmu-miR-207
- mmu-miR-540-5p
- mmu-miR-344c-3p
- mmu-miR-344-3p
- mmu-miR-764-3p
- mmu-miR-5124a
- mmu-miR-5110
- mmu-miR-3086-3p
- mmu-miR-337-3p
